membrane raft organization
Candida tropicalis MYA-3404, Gene Ontology annotations

A process that is carried out at the cellular level which results in the assembly, arrangement of constituent parts, or disassembly of membrane rafts, small (10-200 nm), heterogeneous, highly dynamic, sterol- and sphingolipid-enriched membrane domains that compartmentalize cellular processes.

Identifier: GO:0031579
Synonyms: lipid raft organization; membrane raft organisation
Parent terms: is a membrane organization
Child terms with annotated genes: membrane raft assembly (3); membrane raft distribution (3)
Aspect: biological process
Evidence codes: IEA electronic annotation

Genes annotated directly (2):
- MOB2 (Mob2p): acts upstream of or within, IEA
- CBK1 (serine/threonine protein kinase): acts upstream of or within, IEA

Further genes annotated to more specific terms (6):
- ACT1 (actin)
- ERG11 (sterol 14-demethylase)
- ERG6 (sterol 24-C-methyltransferase)
- QDR1 (multidrug transporter)
- QDR2 (Qdr2p)
- QDR3 (Qdr3p)
